Organism: Homo sapiens
Source: ChEA3 tissue library, innate immunity
Content: genes co-expressed with the factor in samples of this tissue

Co-expressed genes (300):
DCD, CPEB1, SCYL3, PLAG1, RP11-324H7.1, AC004386.4, SPATA17, NAALADL2, ARHGEF26, DPP6, AC006509.7, EEF1A1P31, COL8A1, MAB21L3, NEUROD1, RP11-229P13.2, NMD3, ARID5B, SRGAP1, FGF8, ANKS1B, CTD-2062F14.2, RP11-24B13.2, SLC13A5, SHISA2,
RP11-354K4.1, CDH19, OR9Q1, EYA1, RIC8B, UBXN6, FAM107A, PLD5, RPS3AP46, EXPH5, SLC24A2, ANK3, SHH, GEMIN6, RP5-928E24.4, CNDP1, ZNF688, RP11-38O23.4, ZBTB25, CLDN11, HEPACAM, CEP41, ERBB3, RP11-93O17.2, RNF152,
PRRT2, KAT7, ZNF462, OSBPL6, SKINT1L, ZNF280B, GOLGA6L2, ZNF546, SPP2, CHST12, SLC4A1, CRPPA, MARCKSL1P2, AC008565.1, GJD2, CCNI2, SHOX, SAG, PGM5P2, RP11-350O14.18, RBM22P2, WDR43, RIT1, HNRNPA1P54, FANCD2,
CDIN1, SLC3A1, PCDHA5, Z97634.3, SLC60A2P1, MGA, CIBAR1P2, ZC3H8, CHST6, TBC1D8B, RP11-484L7.1, PDZD8, KB-1980E6.2, RPS6KA5, ASB3, ZNF397, REXO1L1P, CCBE1, NHSL1, ZNF285, RP11-628J14.1, RNF215, AC073065.3, RAD54L2, LETM1,
GSDMB, RP5-994D16.11, RIMS2, SPINK9, H4C15, MARVELD3, MIX23, ETFBKMT, SLC35A3, RP11-503N18.5, PCDHB1, ZBTB8B, INPP5F, PKP2, BTBD9, PGBD4, COMP, PLA2R1, GSTO2, FRK, BMPR1B, MS4A2, HOXB13, KLHL30, DIP2C-AS1,
GDPGP1, CYP3A5, PRKAR2A, PPIAL4G, TMTC3, SCN2B, ZNF835, RP11-358L22.2, LIX1, RP11-325O24.5, RP11-290O12.1, GOLGA6L22, HLA-V, TRIML2, SLC4A5, GRAMD4P3, ATAD3C, PDE10A, TTLL5, CMB9-22P13.1, KCNJ6, U2AF1L4, NEK5, AC109486.1, DEPDC4,
MYLK3, ANXA8L1, AFG2A, KSR2, MTND1P23, GUSBP3, SCRG1, FBXL17, MROH7, AC156455.2, MECOM, SLC30A7, TMEM144, CDC27P1, SULT1B1, MC2R, NPFFR1, CA5A, RP11-814E24.1, UBE2D4, PIGR, MIA2, SLX4IP, PPM1K, H2BC26,
MCF2L2, RP11-578F21.4, LIPH, SENP5, TTC19, ZNHIT1, SYT14, GABBR2, HAS2, GOLGA6L6, MARVELD2, AC008914.1, RPSAP48, TMEM212, MRPS23, AC009060.1, ZNF527, RP11-629F19.1, ZNF26, GCNT3, MINAR2, COG8, MGAT4C, POTEC, METTL21A,
GPLD1, NAV3, SRRM4, ADAMTSL3, ZNF268, CNOT7, ADAM32, TOGARAM2, SLC9A4, PTPN14, PCSK5, CTD-2521M24.4, RP11-113I24.1, RP1-321E8.5, HERC4, IRAK1BP1, TCF21, CFAP74, FAM221A, SLC35G5, COL28A1, METTL8, FBXL18, KDELR1, HERC2P5,
HERC2P8, DNAL1, ZBTB8A, RASEF, TMPRSS4, ALG14, CYP2C9, IGSF9, EFNA5, RHD, KCNE4, KLK2, HNRNPL, NAP1L6P, TRIM59, CFAP54, DNASE1, SLC26A4, FGF12, KLRD1, CCDC122, GANC, GALNT9, ZNF829, CCDC170,
LMOD3, ABCC9, FSIP2, RP11-451G4.2, AC008132.13, NRN1, VSIG10, PTGR3, KCNB1, FAM228B, STXBP3, FFAR2, PIWIL3, AL023875.1, LRRC74BNL, RP11-439M15.1, RP11-111M22.2, ZNF70, CFAP69, PRSS27, GNAI3, NOPCHAP1, NHERF2, WDPCP, WDR31,
FAM124A, FBXO15, POLR1C, FLRT2, ANKRD30B, TMEM45A, KRT26, CATSPERD, GYG2P1, RNFT2, HTN1, TRIM72, CACNA1D, ZNF891, FAM241A, CNKSR3, CFAP92, WFDC1, USP8, MOGAT3, RP11-492I2.1, L2HGDH, ACVR2B, KCNH5, KPNA5

Transcription factor: SIX3 (SIX homeobox 3)
